Compound: ACECLOFENAC
Species: Homo sapiens
Database: Probes & Drugs

Targets (10):
- AKR1B1 (aldo-keto reductase family 1 member B): biochemical pActivity 5.89
- CYP2C9 (cytochrome P450 family 2 subfamily C member 9): biochemical pActivity 5.8
- KMT2A (lysine methyltransferase 2A): biochemical pActivity 5.45
- LMNA (lamin A/C): biochemical pActivity 7.35
- MAPK1 (mitogen-activated protein kinase 1): biochemical pActivity 5.23
- PTGS1 (prostaglandin-endoperoxide synthase 1): inhibitor
- PTGS2 (prostaglandin-endoperoxide synthase 2): inhibitor; drug target
- TBXA2R (thromboxane A2 receptor): biochemical pActivity 5.59
- TTR (transthyretin): biochemical pActivity 5.92
- USP2 (ubiquitin specific peptidase 2): biochemical pActivity 5.5
